Gene set: macromolecule localization
Species: Homo sapiens
Database: Harmonizome dataset GO Biological Process Annotations 2015
Description: Any process in which a macromolecule is transported to, or maintained in, a specific location. (Gene Ontology, GO_0033036)
Link: http://amigo.geneontology.org/amigo/term/GO:0033036
Set type: biological process

Genes (1479):
CTNNB1, RAP2A, ABRA, HDGFL1, NRXN1, SYTL2, CBLB, DDX19B, GSK3B, HSPA9, PDIA4, KLRF2, CHMP7, PEX14, AJUBA, RAB3B, BBS1, ANKRD27, SEC23B, EHD3, ATP6V1G2, PKD1, SH3BP4, EGR2, SERP1,
ETV5, RPL11, KDELR2, SNX19, COPG2, RAB3IL1, FUZ, LATS2, SEC22B, RAB35, LAMTOR5, PPP1R15A, PIK3R1, ENTR1, VPS13C, AHCYL1, RPL10, CAV3, WASL, PTPRN, ITGB2, NCF1, ANXA2, DRD1, RPS15,
SELENOS, AMOT, MAGI2, ATP6V1G1, RRAGC, MPP4, VPS54, LYST, YIF1A, AP1M2, SLC15A2, CNTN2, WDR19, MUSK, HERC2, RAB3A, APBA2, MYO6, DMBT1, SRP68, BCL6, TRIP11, TIMM50, STX11, RPL41,
AKAIN1, RAB27A, ALS2CL, ARL6, PAN3, STX17, ZDHHC22, EXOC6B, MAPRE1, SCARB2, ARRB1, STIL, LRRK2, MFF, S100A12, RGPD3, ECT2, CDK1, SIX3, TIMM22, SHROOM3, CNGB1, TIMM10, VANGL2, ABCB9,
TOPORS, GUK1, VPS13D, CLTCL1, SLU7, PALM, ICMT, PEX19, AKAP5, TOMM20L, VAMP8, RPL14, MCOLN1, TOR1A, IFT140, RRAGB, NHERF1, USE1, TNKS2, TAP2, GCC2, GOLGA7, EXOC1, ZFYVE9, ANKRD50,
FYB1, RPS21, EXOC7, TPR, SNX9, CRB3, PTTG1IP, TERF2IP, ARL4D, GPAM, C2CD5, BECN1, RUFY1, KCNE2, TOB1, AP4E1, MYO5B, DDX42, RABL2A, MT3, ULK1, DNLZ, NUP58, SSNA1, COG8,
MLH3, ID1, MCM3AP, PIKFYVE, YWHAB, RAB10, MGARP, CNTNAP1, AP2S1, KLC1, RABIF, VTI1A, TIMM17B, RAB42, PDX1, VPS33A, TOR1AIP1, RANBP6, NAPG, ARFGAP2, RAB40A, STX1A, RAD21, TIMM8B, ANXA1,
MAPK8IP3, RAB32, SYNGR1, DRC4, SFT2D1, VPS18, LIN7B, CRACR2B, NECAB3, EMP2, HEPACAM, TRPS1, CEP290, RAB26, GOLGA4, NUTF2, CTNNA1, PMPCA, PAFAH1B1, CCT6B, XPO5, SEC23A, RPH3AL, ABCA1, RPL30,
HOOK1, WNT7A, PCLO, PTPRU, RPS3A, RAB33B, NUP50, SUMO1, RPS23, MYADM, AP4B1, GDI2, RPS6, SPTBN1, KIF17, ARMCX3, S100A13, MTX3, GABARAPL2, FFAR1, USP4, ABCA7, IPO7, NCKAP1, AP3B2,
NLRP5, STX19, PADI6, MYH9, RAB33A, NEDD8, NACA2, SPATA7, ITGB1BP1, SURF4, RPS14, BIRC5, MTM1, KNL1, PRKG2, BBS9, SYNGR2, NETO1, AAAS, RPL27A, PEX2, NUP42, YWHAH, LAMTOR2, TIMM17A,
PACS2, BBS2, TNF, PSEN2, NLGN1, ARL1, TMEM115, RAB8B, RAB3GAP2, OLFM2, ITGAL, SNX10, MAFA, TMED2, NFASC, ZDHHC17, LCA5, SDCBP, RPL13A, VCL, RPL24, CCHCR1, TACR2, PREB, SRP14,
PEX6, PLEKHF1, EIF5A, BCAP31, VPS13B, DNAJC15, KCNIP4, YY1, GRPEL2, STX4, GOSR1, DLG4, TGFB3, LILRB1, CNEP1R1, VAMP5, MACF1, MECP2, RPL26L1, FGF10, BID, RAPGEF4, PKDCC, VPS16, ADORA1,
AP3S2, MYL12A, KPNA6, MYRIP, OS9, RCC2, GGA3, HEY2, TNPO1, SYNGAP1, CUBN, SEC61A2, PDZD11, DERL2, VPS45, AP5S1, YWHAE, TRAF3IP2, CDC50A, MAMDC4, TOMM40L, WNT3A, NKD2, NRCAM, CCR7,
AKAP3, VPS53, RPL23A, EIF5AL1, VPS52, NAPA, LIN7C, COG2, IFT20, TOM1, CHMP4B, SNX31, SNX4, HASPIN, PPT1, MVP, TRAK2, STX10, ATP6V0A4, SEC24B, BET1, PEX12, MRAP, SYTL3, FGF13,
RAB36, DOK7, SLC7A6OS, CD63, HOMER3, SIN3A, STAM, RPN2, NOX5, SLC18A2, GDI1, NAGPA, JAK3, CD36, OSBPL8, YWHAZ, LONP2, TOR1AIP2, UBA52, COPG1, NUP85, NMD3, TBC1D17, RPL28, SDAD1,
TREM1, RPSA, RP2, MAL, TSG101, SFT2D2, RPN1, RAB11A, DLG1, DMD, KPNA2, COPB2, UNC50, SLC15A3, RAPGEF2, ZP3, CLTC, RPS2, CYB5R4, SVBP, BCAP29, SCN3B, CD74, RPS11, ITGA4,
DSP, FMN2, TRAM1L1, AP1G2, CBLN4, ATP6V0A2, HIKESHI, RPLP1, HNF1B, IFT56, CAMK2G, SIX2, GGN, PIP5K1A, KLHL20, TNS4, NUP93, MC4R, SEC23IP, SLC25A6, NOD2, RAP1A, VAMP3, RASEF, CHCHD4,
STXBP5, TIMM8A, ADAMTS9, GRIN2A, TOMM6, VIPAS39, ATP10A, GPR158, VPS37B, BBS5, RGPD2, YWHAQ, CPE, PHAX, ATP6V0C, BCL3, SNX20, TNIK, PICK1, CEP72, EXOC3L2, ERCC3, STX2, CHST11, RPL37A,
SSR4, SNX1, RPS29, MTERF4, GOLT1A, SNX32, IPO11, RPS3, PRPF6, CSRP3, HTT, RAB6B, RAB43, FKBP4, RAB13, SPDL1, TLK1, PGAP2, NUP155, LRP4, CDH1, UBE2Q1, SNX16, MCL1, FGF9,
CADPS, PAM16, EPB41L3, NOTCH1, KPNA4, KIF5A, PPID, NACAD, MX2, MSR1, DAB2, SNX27, GRIK5, SNX6, AZGP1, CENPA, DOC2B, SYTL5, TOMM22, SRP72, ANGPT1, MFN2, TOMM34, RAB41, APOBEC1,
SNX17, RAB6A, VPS35L, ZG16, KATNA1, YIPF5, SNX14, SEC11A, SNX8, AP1S3, WASHC4, COPZ2, DDX19A, NUP153, TMED9, CHMP4A, COPZ1, TCF7L2, WASHC2A, NASP, PPP1R10, SSR1, RPS16, SNX13, ATP6V0E2,
RAMP1, DENND1A, HID1, PLEK, SNX2, UBAC2, SEC16A, DUOXA1, ZW10, RPL35, MLPH, PEX5, BANP, POU2F2, MPP7, MYO7A, LSG1, SMURF1, ITGB1, COG1, BTF3, FOXP1, SNX3, ACVR2B, JAK2,
NPHP1, IFT25, STAP1, WDR45B, KPNA7, NFKBIA, CEP250, RAB11FIP1, ATP6V1F, CD81, TGFB2, P2RY1, COPA, ZFAND6, CHM, RB1, CXCL10, ATP6V1A, TOMM70, EXOSC2, PAQR3, KIFAP3, SNX7, RANBP17, CEP41,
RPL36A, RAB2A, RPS18, XPO1, COPE, RAB2B, SIX1, EXOC5, RAB40C, CACNA1A, MTBP, COG4, TMED3, SCFD1, TTC21B, SYTL1, AP2M1, RPS27, VIP, MTCH2, DHCR24, AHI1, FRAS1, CBLN1, EIF2AK3,
NLRP3, ABL2, VPS36, ARHGEF2, SRP9, PEX3, EXOC2, GPHN, SLC9A2, LMF1, RGPD8, PCSK5, RPL32, CDAN1, SHROOM2, SNX22, RPL18, GNGT1, RAB37, PRAF2, RAB6C, TNPO2, NUP62CL, KIF18A, SHANK1,
MVB12A, PES1, UEVLD, CPLANE2, RAB21, GFER, TAP1, VPS4A, RAB25, TOLLIP, TNKS, CDC42, RELN, SEC16B, XPO4, LYN, CENPF, RPL35A, LEP, COG6, GOLT1B, APBA3, DDOST, TLR2, ALS2,
RRAGA, WASHC3, CANX, ZBTB16, SEC24D, SCAMP5, LRSAM1, ARCN1, VPS13A, GATA3, ARF4, RPL10A, RFTN1, SPCS3, SNUPN, RPS20, RPL37, HDAC6, PAF1, PPARG, TSNAX, GCKR, TGFBRAP1, HHEX, ACAP2,
SEC61B, CSE1L, RHOB, KATNB1, SPCS2, RPS9, GORASP1, NRP1, GABARAP, ATP6V0E1, HCN1, AP5M1, AP3M1, RPS15A, KLHL21, MADCAM1, BET1L, LIN7A, PRKCI, NDC1, AKR1C3, SNX21, IFT88, RBSN, ABCG1,
CHP2, KPNA5, NDUFA13, NBEA, ATP6V0D2, NRXN2, RPS17, KDELR3, ERBIN, SCAMP2, BLZF1, XPOT, CNTLN, NUP214, KIF13B, RPL3, BIN3, TOMM7, EHD1, NECAP2, SENP2, RPS12, HTR2A, ZDHHC18, SNX12,
NUBP1, RAB39A, DENND1B, STX16, SNF8, PLEKHA8, ATG4C, VPS25, LRP1B, COX18, FCHO2, WNK4, ATG10, CHMP6, STOML2, PARP3, RPS5, BAG4, IFT122, VCP, FCER1G, SNX18, ARF1, KDELR1, RPL23,
MLC1, SNX24, LAX1, AGAP2, EIF5A2, ATP6V1D, EIF4ENIF1, LMTK2, SCAMP4, CRIPT, NME7, ARF3, RAB4A, VAPA, COG5, TNPO3, WIPI2, SCG5, VAMP4, GFY, UNC119B, RAB40AL, BMP7, PGAP1, NLRC4,
GPR119, HAP1, TNFAIP2, MVB12B, PRKCB, WDR45, SIL1, SYK, MEX3D, DOP1B, AP5Z1, CACNB1, RPL3L, NUP43, BTN3A1, RAB3C, ESCO2, CHMP1A, SAR1A, F2R, EXOC8, MAPK1, DNMT3B, VPS4B, HSP90AA1,
CCDC22, RAB20, PRKCZ, MARCHF5, ZDHHC3, WAPL, BICD1, SNAP91, VAMP2, CCDC93, PDE2A, STON2, XBP1, XPO7, CHML, RILP, IFT27, SORL1, NSF, FIS1, SNX15, RHBDF1, LRRC4, MSX1, RTP3,
SSR2, CD40LG, AGT, RAB5C, GGA2, ID4, RAPGEF6, WASHC2C, CHMP2B, VPS33B, RTN2, GCC1, KPNA1, ATP6V1E2, AP1S1, HPS6, DLG3, STX5, NUP62, ILDR2, ATG16L2, SSR3, RER1, RAB8A, KIF20A,
IPO8, CHMP2A, RABEP2, VPS51, ARL6IP1, BSG, SYNDIG1, MAP7, SEH1L, CEP83, ATP1B1, TOMM5, ATG9A, RPL12, SLC11A1, AIM2, ADIPOQ, DAG1, TMED4, IL1RN, RPS24, ATG3, BMAL1, FRMD6, NACC2,
ATP6V1C1, PACSIN2, PLEKHF2, FHIP1B, PIGW, AP3M2, VPS28, RAB5B, AKT2, IRS1, GPIHBP1, RAB18, IFNG, STAT3, RAB17, SIX4, APOC3, DERL1, SEC24A, MDM2, NAPB, TAOK2, CHP1, NUP37, LMNA,
SCRIB, SNX33, CD3G, DUOXA2, RHOD, OPRD1, CORO1B, ATG7, HGS, RAPSN, PNP, STX12, RPS7, CPLX1, SNX30, RAB4B, RRAGD, PACS1, ZP2, CLU, SHH, RPL21, COMMD1, SEC63, SCAMP1,
RPGR, PALS1, CDK5, RAB30, INPP5K, RPLP0, SEC61G, STX18, NUP88, DNAJC27, PRKN, SNX11, PYGO1, VPS35, LAMTOR4, AMN, POFUT3, CBY1, RPH3A, RAN, SFT2D3, RAB5A, RAB14, PRPF19, TMED5,
IPO4, EZH2, OBSL1, RAB9A, RAB29, HSP90B1, EPS15, RAB34, ATP10B, RANBP2, RAB7B, NOP58, STXBP1, LAMTOR1, ATP6V1H, AP3S1, TERF2, SERAC1, DNAJC13, SEC24C, MID2, CASC3, GRID2, TUB, RPL19,
COG3, IFT22, RPLP2, ATP6V1G3, INTS13, RPL9, AIP, TEX15, DYNLT1, ATP6V0A1, HSPA4, CALCRL, RAB7A, SRP19, RAB31, GPM6B, TIMM9, DOP1A, ACTN4, SAR1B, AKTIP, GRPEL1, ATG16L1, APOB, TIMM44,
RPL8, STXBP3, SHANK3, WFS1, SEC22C, RAB11B, TOM1L2, APBA1, VTI1B, RILPL2, ATP1B3, TMED1, LCP2, SERP2, EHD2, ANK2, PIGR, CLTB, CROCC, PEX7, GLE1, SUMO3, RPL6, USO1, SMAD7,
RPL34, AGAP3, TOMM20, IPO9, MRAP2, TOMM40, RPL31, RTP4, SEC61A1, TRAM1, PEX26, PEX16, NEUROD1, EXOSC10, SNCG, APPBP2, DISC1, DIAPH1, SPO11, NUP133, RPL29, TMCO6, TMED10, C2CD3, TSNARE1,
YWHAG, OPTN, MACIR, GAS6, RPL15, RNF19B, DNAJC14, JUN, ARFIP1, VPS39, NGFR, DNAJA1, BUB1B, SEC22A, COLQ, PPY, RAB40B, RPS27A, CNTNAP2, DENND4C, DMTN, RAMP2, REEP2, CTDNEP1, CTTN,
EXOC4, RGPD4, GRIK2, AFTPH, SLC15A4, LTBP2, STX6, KRT18, NUP210, RPL22, VGF, ING1, DNM1L, MID1, RPS4X, ATG4B, TP53, GOLPH3, TTC8, WASHC5, RIMS1, MYO5A, GOPC, PTCH1, ZFYVE27,
SELENBP1, RAB12, AGRN, AP3B1, RAB22A, PSEN1, RAB11FIP2, XPO6, CFL1, RPL13, SYNE2, CEP68, CHAMP1, ASPSCR1, AKAP6, RINT1, RILPL1, RPL5, ARF6, ATP6V1E1, RINL, EYA1, RABL2B, PLRG1, RAB19,
EGF, PPP3CA, RAB3IP, HOOK3, AP1S2, JAKMIP1, MIA3, CD24, PITPNM1, BBS4, ANK3, MTX2, MYO1C, MTX1, VPS26C, ATP6V1C2, ENY2, GOLGA1, TCP1, CHMP1B, TIMM10B, NUP54, VLDLR, MON2, UBAP1,
VPS37A, NXT1, PLK1, PPIL2, MS4A2, SYTL4, KCNIP3, CACNA1C, CCL19, ARRB2, PMPCB, SQSTM1, ATG4A, CHMP4C, OBSCN, TBC1D5, TRAM2, RPAIN, STRADB, AP1B1, RIMS2, NPM1, VPS26A, ARHGAP33, SLC15A1,
SPCS1, COL1A1, GOSR2, FKBP1B, AP1AR, BTN3A2, ARFGAP3, CCDC91, SAMM50, WNT11, AKAP12, RPL7A, ATP6V1B1, SEC13, ATP6V0B, ERC1, BBS7, EXOC3, TNFSF13B, IPO13, PLOD3, TRAPPC8, NUP160, VTA1, RHBDF2,
PCM1, RPL26, RBM22, IFIT1, SEC62, GBF1, STRADA, CDC37, RAB39B, RDX, ZDHHC23, SCG2, MESD, CADPS2, SYNRG, RPS25, TRIM3, BBIP1, STX7, ATP6AP1, AKT1, FERMT2, FAM3B, NOTCH2, VPS41,
OR1D2, TCIRG1, NIPBL, STX1B, MICALL1, SEC31A, SPIRE2, ZFAND2B, KPNA3, RAB23, IST1, PAK1, ATP6V1B2, PIK3R4, TFRC, PDCD6IP, TGFB1, RPS4Y1, DGKD, HSPG2, ARFGEF2, POLA2, DYNC2H1, STEAP3, DLG5,
RAC1, COPB1, CHI3L1, PEX5L, PIK3R2, LRRTM1, PHIP, MCFD2, LAMTOR3, RPS28, FBXO7, HPS4, SMAD2, ARFGEF1, NUP107, PEX10, SRPRB, SNAP23, DVL2, STAM2, ATP10D, LMAN1, LACRT, RANBP3, GRIP1,
CPLX3, SPIRE1, RPL18A, APOE, JSRP1, HOMER1, TINF2, AP1G1, AP2A1, SNAP29, STX3, TRAK1, STAU1, CEP57, DNM2, TIMM13, ASIC2, EIF2D, ACAP1, SH3PXD2B, NECAP1, LRP1, DUSP16, RAB15, VTCN1,
NCKIPSD, AP1M1, ATP6V0D1, RPS8, TOM1L1, SMO, TAMALIN, NUP35, EXOSC3, AP4S1, NXT2, KIF5C, STX8, PARD3, ERP29, RPL38, RAB3D, POM121, RAMP3, CLIC5, GDAP1, RABEP1, TESC, VPS37C, GIPC1,
RRBP1, RANGRF, F2RL1, BMP4, AP2B1, ARFRP1, EXOC6, GGA1, ANK1, ABCA12, TRIM27, WNT5A, VPS29, FCN1, AKAP4, SNX25, RAB1A, CLIP1, BLOC1S6, CAV1, SCFD2, SLC30A8, AURKA, SEC31B, UGT8,
RPL27, TMEM33, AHCTF1, EXOC3L4, NEDD4, DNAJA3, PDCD6, PACSIN1, HES1, WASHC1, CLTA, LRRTM4, PAX6, FLNA, ATG4D, SRP54, ACD, AP5B1, SNAPIN, COG7, TRNT1, SPRN, RAB11FIP5, WIPI1, VPS26B,
RABGEF1, AAGAB, UNC93B1, SRPRA, RPL7, OGA, HOOK2, RPS13, RPL39, AGAP1, CTSA, RERE, PDIA3, FBLN5, DPP6, STYX, AURKB, RASSF9, LMAN2L, NLGN2, GAL, TIMM21, RBPJ, RGPD1, UNC119,
LMAN2, PTPRK, STK11IP, PTPN23, RPS19, KIF13A, SCAMP3, ITGB7, PRICKLE1, IPO5, FGF7, RABL3, DLG2, AP3D1, ARF5, TXNIP, TF, RFFL, DENND2A, DNAJC19, RAB38, ARFGAP1, ZNF385A, GNPTAB, BLOC1S3,
ADRB1, GRIN2C, VPS11, YKT6, TIMM23, CUTA, MARVELD3, PML, STXBP5L, RPS10, TSC2, CAPN3, RAB1B, EXOC3L1, JAGN1, DPP10, CADM3, DVL1, CELSR1, RAB27B, TBC1D32, STXBP4, VPS37D, VAMP7, ARL3,
AKAP10, RPL36, REP15, AP4M1, SNX5, STXBP2, SLC15A5, RAB9B, ZMAT3, TSPO, ZFYVE16, RPL4, RAB24, CLIP3, NUP188, SYS1, PEX1, MZT1, CHMP5, CALR, MAPK9, DRD2, NR0B1, AP2A2, KPNB1,
HPS1, CALCR, AXIN2, SEC11C
